# regulation of fat cell apoptotic process (GO:1904649)

Organism: Mus musculus
Source: miEAA, GO Annotations indirect mature

microRNAs (1):
mmu-miR-15a-5p
